Organism: Homo sapiens
Source: Human Phenotype Ontology gene annotations

Genes with this phenotype in their diseases (20):
- ASXL1 (ASXL transcriptional regulator 1): Aggressive systemic mastocytosis (ORPHA:98850, occasional); Systemic mastocytosis with associated hematologic neoplasm (ORPHA:98849, very frequent)
- CALR (calreticulin): Primary myelofibrosis (ORPHA:824, very rare)
- CBL (Cbl proto-oncogene): Aggressive systemic mastocytosis (ORPHA:98850, occasional)
- EPCAM (epithelial cell adhesion molecule): Lynch syndrome (ORPHA:144, occasional)
- JAK2 (Janus kinase 2): Primary myelofibrosis (ORPHA:824, very rare)
- KIT (KIT proto-oncogene, receptor tyrosine kinase): Systemic mastocytosis with associated hematologic neoplasm (ORPHA:98849, very frequent)
- KRAS (KRas proto-oncogene, GTPase): Lynch syndrome (ORPHA:144, occasional)
- MEFV (MEFV innate immunity regulator, pyrin): Sweet syndrome (ORPHA:3243, occasional)
- MLH1 (mutL homolog 1): Lynch syndrome (ORPHA:144, occasional)
- MPL (MPL proto-oncogene, thrombopoietin receptor): Primary myelofibrosis (ORPHA:824, very rare)
- MSH2 (mutS homolog 2): Lynch syndrome (ORPHA:144, occasional)
- MSH6 (mutS homolog 6): Lynch syndrome (ORPHA:144, occasional)
- PIK3CA (phosphatidylinositol-4,5-bisphosphate 3-kinase catalytic subunit alpha): Lynch syndrome (ORPHA:144, occasional)
- PMS1 (PMS1 homolog 1, mismatch repair system component): Lynch syndrome (ORPHA:144, occasional)
- PMS2 (PMS1 homolog 2, mismatch repair system component): Lynch syndrome (ORPHA:144, occasional)
- PTPN6 (protein tyrosine phosphatase non-receptor type 6): Sweet syndrome (ORPHA:3243, occasional)
- RUNX1 (RUNX family transcription factor 1): Aggressive systemic mastocytosis (ORPHA:98850, occasional)
- SRSF2 (serine and arginine rich splicing factor 2): Aggressive systemic mastocytosis (ORPHA:98850, occasional); Systemic mastocytosis with associated hematologic neoplasm (ORPHA:98849, very frequent)
- TET2 (tet methylcytosine dioxygenase 2): Aggressive systemic mastocytosis (ORPHA:98850, occasional); Systemic mastocytosis with associated hematologic neoplasm (ORPHA:98849, very frequent); Primary myelofibrosis (ORPHA:824, very rare)
- TGFBR2 (transforming growth factor beta receptor 2): Lynch syndrome (ORPHA:144, occasional)

Further genes annotated to more specific terms (279):
AAGAB, ABL1, ACD, ADA, ADA2, ADAR, ADH5, ALAD, ANAPC1, APC2, ARHGAP26, ATM, ATRX, BAX, BCL10, BCL2, BCL6, BCR, BIRC3, BLM, BRAF, BRCA1, BRCA2, BRD4, BRIP1,
BUB1, BUB1B, BUB3, CASP10, CCND1, CD19, CD27, CD28, CD70, CDKN2A, CEBPA, CEP57, CHD7, CHEK2, CHIC2, CLPB, COL14A1, CR2, CREBBP, CSF3R, CTC1, CTLA4, CTPS1, DCLRE1C, DDX41,
DEF6, DIAPH1, DKC1, DNAJC21, DNASE1L3, DNMT3A, DUT, DYNC2LI1, EFL1, ELANE, EP300, ERBB3, ERCC4, ETV6, EVC, EVC2, F13A1, F13B, FAAP100, FANCA, FANCB, FANCC, FANCD2, FANCE, FANCF,
FANCG, FANCI, FANCL, FANCM, FAS, FASLG, FCHO1, FLT3, FOXP1, FRYL, GATA1, GATA2, GBA1, GFI1, GINS1, GLI1, GNB1, H4C9, HAVCR2, HAX1, HEATR3, HLA-DQA1, HLA-DQB1, HLA-DRB1, HSCB,
HSPA9, ICOS, IDH1, IFIH1, IGH, IGHG2, IGKC, IKZF1, IKZF2, IKZF3, IL2RG, IL7R, ITK, ITPR3, KIF11, KLF1, KLHDC8B, LIG4, LPP, LRBA, LSM11, LZTR1, MAD2L2, MAGT1, MALT1,
MAP2K1, MBD4, MCM4, MDM2, MLLT10, MRAS, MYC, MYD88, MYSM1, NAF1, NAGS, NBEAL2, NBN, NF1, NFATC2, NHEJ1, NHP2, NOP10, NPM1, NRAS, NSD1, NTHL1, NUDCD3, NUP214, NUTM1,
PALB2, PARN, PDGFRA, PGM3, PICALM, PIGL, PIK3R1, PNP, POLE, PRF1, PRKACA, PRKACB, PRKCD, PSMB10, PTCRA, PTEN, PTPN11, PTPRC, RAD51, RAD51C, RAD54B, RAD54L, RAF1, RAG1, RAG2,
RARA, RASA2, RASGRP1, RB1, RECQL4, RFWD3, RHOH, RIT1, RMRP, RNASEH2A, RNASEH2B, RNASEH2C, RNF43, RNU7-1, RPA1, RPL11, RPL15, RPL17, RPL18, RPL26, RPL27, RPL31, RPL35, RPL35A, RPL5,
RPL8, RPL9, RPS10, RPS14, RPS15A, RPS17, RPS19, RPS20, RPS24, RPS26, RPS27, RPS28, RPS29, RPS7, RRAS, RRAS2, RTEL1, SAMD9, SAMD9L, SAMHD1, SBDS, SCARB2, SCN10A, SCN11A, SCN9A,
SETBP1, SF3B1, SH2B3, SH2D1A, SH3GL1, SLX4, SMARCAL1, SMARCD2, SMPD1, SOCS1, SOS1, SOS2, SOX17, SPRED1, SPRED2, SRP19, SRP54, SRP72, STAT3, STAT6, STK4, STS, SYK, TAL1, TAL2,
TCF3, TCF4, TCIRG1, TERC, TERT, THPO, TINF2, TNFRSF13B, TNFRSF13C, TNFRSF1B, TNFRSF9, TP53, TP63, TREM2, TREX1, TRIP13, TSR2, TTC7A, TYMS, TYROBP, UBA1, UBE2T, USB1, WAS, WRAP53,
WRN, XIAP, XRCC2, ZAP70

Phenotype: Hematological neoplasm
Neoplasms located in the blood and blood-forming tissue (the bone marrow and lymphatic tissue).
Identifier: HP:0004377
Synonyms: Haematological neoplasm
Parent terms: is a Abnormality of blood and blood-forming tissues; is a Neoplasm by anatomical site
Child terms with annotated genes: Leukemia (171); Lymphoma (117); Myelodysplasia (116); Lymphoproliferative disorder (16); Multiple myeloma (8)
